Gene list: PMC9388621-41598 2022 17111 MOESM5 ESM.xlsx-DOWN UniqueM4 1-Symbol
Species: Homo sapiens
Database: Enrichr library Rummagene signatures
Study: PMC9388621
Set type: gene sets mined from supplementary tables of open-access papers
Resource: https://rummagene.com/

Labelled down (328):
GGH, MECP2, STAU2, ATP6V0A4, FGFR1, SMPD3, IDH1, RUNDC3B, PPM1D, SIN3A, TFEB, KCNK7, SLC36A2, PHYKPL, AHNAK2, TAF1C, KDM7A, ZBTB4, OTULINL, FRMPD1, STAB2, FNDC4, TRMT9B, TSPAN4, ABCB9,
KCNK2, N4BP3, AKR7L, PRR15, JMY, REEP6, TMOD1, KRT78, UBN2, PIKFYVE, MBTD1, HECTD4, AADACL4, ZBTB41, TAB2, CNKSR2, ABHD4, APLF, HSPA1L, MTUS2, PRUNE2, SPINK5, MTOR, MOB3B, VPS37D,
CCL27, PEX5, SPINK7, RNF169, RBM48, DCAF15, RNF43, EFS, SLC46A2, BCL11B, SLC37A4, SENP2, RSPO1, OXR1, RNF180, CXCL9, ALOX5AP, CEP290, PWWP2A, FUZ, LYPD5, KIAA0408, PDE5A, SLC16A13, MBTPS2,
ZFP57, ZAR1L, PCNT, ZFPM2, GRAMD1C, ME1, TENM1, PER2, BCKDHB, SFI1, AGRN, PIGP, DBT, POU3F1, QRFPR, DMTF1, UBXN7, DESI1, SDR9C7, ACP6, SLC6A2, RNF146, EPG5, ZNRF3, TMUB2,
ENO4, TMEM86A, GLI3, MYCLP1, LRRIQ1, LIPH, CSNK1G1, MYO9A, PTGS1, PCP4, ASB2, SLC45A4, AVL9, EIF4E3, TYRO3, TMTC1, ASAP1, SFXN5, RPIA, GFRA4, HOXD11, TMEM278, GGT6, ALOX12B, CASZ1,
CA6, GABARAPL2, USP53, STOX2, DMKN, CELF4, LIPN, QPCT, ADAMTSL3, ANKRD65, ACO1, SERPINA12, SPIDR, NCKAP5, ACADSB, S100A7A, ANKRD35, MAFF, ANGPTL4, MSRB2, KAZALD1, S100A7, KAT6A, ZNF366, FBXO32,
KIFC3, RIN2, ATP4A, GPR37, DPY19L4, FMN1, ZPBP, DNASE1, ERCC6, CX3CL1, PCDHAC2, ABHD10, CCDC120, WDFY3, TMEFF2, FSD1L, BLTP1, SMPD2, SOX10, DUSP28, TLR3, ACP3, KRT80, ACAD10, FAM149A,
NPR1, RNF128, PLXDC1, HBP1, SLC38A3, PNLDC1, UBE2T, TP53I13, TPRG1, E4F1, PRRT1, APPL2, LY6G5B, ARL4A, ATXN3, HEATR5B, OTOP1, HOXC13, SNX29P2, DOCK11, FANK1, IQCB1, ARL6, USP30, USP20,
STXBP5L, CNST, KRT2, GSDMA, STK36, COP1, ENDOU, AFTPH, HINT2, AKR7A3, NRG4, MAP3K14, HAND2, SEPTIN4, GFRA3, APTX, HACL1, CRCT1, CENATAC, MACROD1, CA13, OGN, FOXP2, SMARCA2, RSBN1,
JAKMIP3, SORL1, IRX1, CYP4F3, HPR, COX4I2, NKD1, KMT5B, TRIM24, SHLD2, ERMARD, RHBDD1, SMOC1, GATD3, ZNF287, IKZF2, TRPV6, KERA, SLC31A2, MYCL, IRX5, TRABD, AKR7A2, EMP2, RALGAPA2,
GPM6A, ASCC1, RPRD2, MLXIP, OS9, INPP5K, TULP2, CYSRT1, CBLIF, SFRP5, SHPK, DLK2, ATP2B2, EFEMP1, VPS9D1, CALY, STMN2, AUH, NT5E, NDNF, FADS6, KLK14, HP, NEK3, LRAT,
SPTLC3, HOPX, INO80D, C2CD3, BCO2, NFAT5, TSHZ1, ZNF235, NEK1, CCDC66, KDM3B, CABIN1, PLLP, FOXO1, PIGL, MPPED2, CCL24, DDRGK1, SLC25A32, TBC1D32, PPFIA3, SNAI3, TRIM63, LRRC24, STRIP2,
ANAPC2, CRISP3, SNX29, SMAD9, PTH1R, SENP1, ACAD11, EPS8L1, HMGCS2, PPIP5K1, SLC39A6, SUSD4, KLK5, SDCBP2, OFD1, TSHZ2, CIRBP, HIRIP3, ADNP2, GNAO1, ARHGEF19, BFSP1, ZFP62, CRPPA, S100A7P3,
CCDC190, HYI, AGTPBP1
